# mmu-miR-682 (microRNA 682)

Organism: Mus musculus
Source: RegNetwork

Targets (307):
Hmgn2, Brap, Uhmk1, Glce, Setd5, Zfp36l1, Bag4, Prkg1, Mug7-ps, Rictor, Fkbp1b, Gnas, Rab1, Ssx2ip, Rab6a, Plpp3, Nptx1, Dhx58, Nsd3, Smad4, Hapstr1, 4933409K07Rik, Actr1a, Ssrp1, Tbc1d5,
Ankib1, Etf1, Cyp46a1, Kcnh5, Kctd1, Scn10a, Phf1, Angel1, Orc4, Fzd4, Zfx, Oat, Plet1, Cct4, Esrrg, Tmem62, Adnp, Asf1b, Slco6c1, Alg5, Frmd6, Fubp1, Limd2, Scube2, Nrp2,
Eif4g1, Cald1, 4930523C07Rik, Ndufs4, Ryr2, Hipk1, Kif2a, Arhgef5, Rcan2, Lypd3, Ric8a, Ngef, Wnk1, Rtl8b, Pus7, Nob1, Gas5, Isoc1, Filip1l, Opn5, Srsf11, Hpgd, Fnbp1l, Rab11a, Stk35,
Map4k5, Strn4, Plxna2, 2700049A03Rik, Ahsa1, Plekha6, Slc25a35, Sh3pxd2a, Vash2, Col5a2, Gabra6, Kif21b, Cnot12, Klra3, Jun, Bahcc1, Tmem117, Nfkbil1, Zmym4, Inpp4a, Dkk1, Dclk1, Bbs9, Trim62, Peli1,
Kcnc1, Gpr17, Tagln2, Gpm6b, Plekha5, Ceacam1, Tm9sf4, Btk, Pramel26, Ddx39a, Slc12a2, Piezo2, Exosc8, Rtl8a, Dusp10, Myod1, Rock2, Armc8, Tlk1, Tmem260, Rev3l, Nos3, Psen2, Trim8, Bcl7a,
Fbxo34, Zfp410, Slc14a1, Usp25, Prpf4b, Arid5a, Tacstd2, Copz1, Braf, Mlh1, Ppp6r3, Psmd3, B4galnt1, Eif4e, Slc35f1, Avpi1, Polr1d, Clcn3, Krt33a, Atrn, Sumf1, Dpf1, Bbx, Kdr, Zfp423,
Psip1, Elac1, Psat1, Cyhr1, Mtcl3, Skap2, Fcgr2b, Cpeb3, Prrc1, Zfand4, Phc1, Hnrnpm, Maml1, Ilrun, Zfand6, Tmem144, Kbtbd2, Wipf2, Ctdspl, Naa35, Ptprt, Dppa1, P4ha1, Plch2, Ca7,
Dmrt3, Krt17, Smim20, Kpna6, Tssc4, Hdac8, Slc35h1, Cul1, Gm5089, Stmn4, Setd3, Adcy2, Stim2, Tnrc6b, Ncoa5, Slc6a9, Shoc2, Gabpb2, Etv6, Col2a1, Arf6, Rhoc, Dap3, Tek, Mef2a,
Ctbp2, Speer4d, Stmnd1, Ubn2, Myh9, Ccl19, Preb, Htr7, Gdi2, BC052040, Paip1, Slc17a6, Sh3gl3, Azi2, Aopep, Snx18, Lyset, Oog3, Arhgef12, Sar1b, 2310061I04Rik, Eya4, Yipf3, Adk, Otub2,
Rab8b, Npy6r, AI597468, Scaf8, Itgb4, Kalrn, Tspyl5, Tmod1, Bpgm, Hcfc2, Zfp106, Bap1, Tnpo2, Fbxo45, Top2b, BC048507, Alpl, Ppp1r10, Celf4, Efna1, Art3, Sgip1, Ralgps1, Mapk10, Slc17a1,
Ythdf2, Wdr7, Pcsk6, Rab30, Ppp4c, Slco6d1, Lrrn3, Gria3, Dnajc13, Ccl1, Emg1, Aldh1a1, Usp9x, Chd6, Ngf, Usp19, Cd3e, Bcl11a, Polr3d, G3bp2, Sema7a, Sdccag8, Sars1, Srek1, Clta,
Ppp2ca, Selenop, Sec14l3, Rasgef1c, Bcorl1, Ldha, Mbnl1, H3f3b, Agfg1, Nfib, Gm4876, Nfia, Cd2ap, Myt1, Dynll1, Slc17a2, Ttc28, Cfap58, Ncdn, Col15a1, Hsd17b12, Atxn1, Timm23, Ubr1, Syt1,
Csmd3, Scaf11, Pten, Ddx5, Man1a, 1700018B08Rik, Nudt16l1
